# Coffee intake 1498

Organism: Homo sapiens
Source: Enrichr library UK Biobank GWAS v1
Set type: genes mapped to variants associated with a trait
Resource: https://www.ukbiobank.ac.uk/tag/gwas/

Genes (30):
ADCY2, AHR, BRINP2, CCDC33, CYP1A1, CYP2A6, DOCK11, FOXO3, FTO, GOLGA6C, KBTBD2, MC4R, MED13, MEF2C, MLXIPL, OR5M8, PCMTD2, PKHD1, POR, RAI1, RSPO2, SEC16B, SLC35D3, SNUPN, SPECC1L,
STEAP1, TAS2R42, TMEM18, UBE2Q2, ZBTB12
